Gene list: Endometrial Neoplasm
Species: Homo sapiens
Database: Harmonizome dataset DisGeNET Gene-Disease Associations
Description: Tumors or cancer of ENDOMETRIUM, the mucous lining of the UTERUS. These neoplasms can be benign or malignant. Their classification and grading are based on the various cell types and the percent of undifferentiated cells. (Experimental Factor Ontology, EFO_0004230)
Link: https://www.disgenet.org/browser/0/1/0/C0278798
Set type: disease
Association: gene-disease associations curated from genetic association studies
Measurement: genetic association by data aggregation from genome-wide association and other genetic association studies

Genes (10):
- CD274 (CD274 molecule)
- AXL (AXL receptor tyrosine kinase)
- TP53 (tumor protein p53)
- STMN1 (stathmin 1)
- CTLA4 (cytotoxic T-lymphocyte associated protein 4)
- KRAS (KRas proto-oncogene, GTPase)
- FGFR2 (fibroblast growth factor receptor 2)
- POLE (DNA polymerase epsilon, catalytic subunit)
- HMGA2 (high mobility group AT-hook 2)
- NR3C1 (nuclear receptor subfamily 3 group C member 1)
